# CHD8

Organism: Homo sapiens
Source: miEAA, TransmiR Transcription factors precursor

microRNAs (832):
hsa-let-7a-2, hsa-let-7c, hsa-let-7e, hsa-let-7g, hsa-let-7i, hsa-mir-1-1, hsa-mir-1-2, hsa-mir-100, hsa-mir-101-1, hsa-mir-10393, hsa-mir-10394, hsa-mir-10395, hsa-mir-10396a, hsa-mir-10397, hsa-mir-103a-1, hsa-mir-103a-2, hsa-mir-10400, hsa-mir-105-1, hsa-mir-105-2, hsa-mir-10522, hsa-mir-10523, hsa-mir-10525, hsa-mir-10526, hsa-mir-106b, hsa-mir-107,
hsa-mir-11399, hsa-mir-11401, hsa-mir-1178, hsa-mir-1180, hsa-mir-1181, hsa-mir-1183, hsa-mir-1184-1, hsa-mir-1185-1, hsa-mir-1200, hsa-mir-12114, hsa-mir-12115, hsa-mir-12118, hsa-mir-12119, hsa-mir-12120, hsa-mir-12122, hsa-mir-12123, hsa-mir-12127, hsa-mir-12129, hsa-mir-12130, hsa-mir-12135, hsa-mir-12136, hsa-mir-1225, hsa-mir-1226, hsa-mir-1227, hsa-mir-1228,
hsa-mir-1229, hsa-mir-1231, hsa-mir-1234, hsa-mir-1236, hsa-mir-1237, hsa-mir-1238, hsa-mir-124-2, hsa-mir-1243, hsa-mir-1248, hsa-mir-1251, hsa-mir-1252, hsa-mir-1253, hsa-mir-1255b-2, hsa-mir-1256, hsa-mir-125a, hsa-mir-125b-1, hsa-mir-125b-2, hsa-mir-1262, hsa-mir-1268b, hsa-mir-1270, hsa-mir-1271, hsa-mir-1272, hsa-mir-1276, hsa-mir-1277, hsa-mir-1278,
hsa-mir-128-1, hsa-mir-1281, hsa-mir-1284, hsa-mir-1285-1, hsa-mir-1286, hsa-mir-1287, hsa-mir-1288, hsa-mir-1289-1, hsa-mir-1290, hsa-mir-1291, hsa-mir-1292, hsa-mir-1293, hsa-mir-1294, hsa-mir-1296, hsa-mir-1301, hsa-mir-1302-1, hsa-mir-1302-10, hsa-mir-1302-11, hsa-mir-1302-2, hsa-mir-1302-3, hsa-mir-1302-5, hsa-mir-1302-9, hsa-mir-1304, hsa-mir-1306, hsa-mir-1307,
hsa-mir-130a, hsa-mir-130b, hsa-mir-1322, hsa-mir-133a-1, hsa-mir-133a-2, hsa-mir-1343, hsa-mir-135a-2, hsa-mir-137, hsa-mir-140, hsa-mir-143, hsa-mir-145, hsa-mir-146b, hsa-mir-1470, hsa-mir-148b, hsa-mir-149, hsa-mir-151a, hsa-mir-153-1, hsa-mir-1538, hsa-mir-1539, hsa-mir-15a, hsa-mir-15b, hsa-mir-16-1, hsa-mir-16-2, hsa-mir-17, hsa-mir-181c,
hsa-mir-181d, hsa-mir-1825, hsa-mir-1843, hsa-mir-186, hsa-mir-188, hsa-mir-18a, hsa-mir-1908, hsa-mir-1909, hsa-mir-191, hsa-mir-1913, hsa-mir-1914, hsa-mir-1915, hsa-mir-198, hsa-mir-199a-2, hsa-mir-199b, hsa-mir-19a, hsa-mir-19b-1, hsa-mir-202, hsa-mir-204, hsa-mir-20a, hsa-mir-21, hsa-mir-211, hsa-mir-2110, hsa-mir-2116, hsa-mir-214,
hsa-mir-219a-1, hsa-mir-219a-2, hsa-mir-219b, hsa-mir-22, hsa-mir-224, hsa-mir-2276, hsa-mir-2277, hsa-mir-2278, hsa-mir-2355, hsa-mir-23b, hsa-mir-24-1, hsa-mir-2467, hsa-mir-25, hsa-mir-2681, hsa-mir-2682, hsa-mir-26a-2, hsa-mir-26b, hsa-mir-27b, hsa-mir-28, hsa-mir-2861, hsa-mir-2909, hsa-mir-29b-2, hsa-mir-29c, hsa-mir-300, hsa-mir-301a,
hsa-mir-301b, hsa-mir-3064, hsa-mir-3085, hsa-mir-30c-1, hsa-mir-30e, hsa-mir-3115, hsa-mir-3121, hsa-mir-3122, hsa-mir-3124, hsa-mir-3125, hsa-mir-3126, hsa-mir-3127, hsa-mir-3128, hsa-mir-3130-2, hsa-mir-3133, hsa-mir-3134, hsa-mir-3135b, hsa-mir-3136, hsa-mir-3137, hsa-mir-3138, hsa-mir-3139, hsa-mir-3140, hsa-mir-3143, hsa-mir-3145, hsa-mir-3146,
hsa-mir-3150a, hsa-mir-3151, hsa-mir-3153, hsa-mir-3154, hsa-mir-3156-2, hsa-mir-3156-3, hsa-mir-3158-1, hsa-mir-3160-1, hsa-mir-3161, hsa-mir-3162, hsa-mir-3163, hsa-mir-3164, hsa-mir-3165, hsa-mir-3170, hsa-mir-3173, hsa-mir-3174, hsa-mir-3175, hsa-mir-3176, hsa-mir-3177, hsa-mir-3179-1, hsa-mir-3179-2, hsa-mir-3179-3, hsa-mir-3180-1, hsa-mir-3180-2, hsa-mir-3180-3,
hsa-mir-3180-4, hsa-mir-3180-5, hsa-mir-3182, hsa-mir-3183, hsa-mir-3184, hsa-mir-3185, hsa-mir-3188, hsa-mir-3192, hsa-mir-3195, hsa-mir-3198-1, hsa-mir-3198-2, hsa-mir-3199-2, hsa-mir-32, hsa-mir-3200, hsa-mir-3202-1, hsa-mir-320a, hsa-mir-320b-2, hsa-mir-320e, hsa-mir-339, hsa-mir-33a, hsa-mir-340, hsa-mir-342, hsa-mir-345, hsa-mir-3605, hsa-mir-3609,
hsa-mir-361, hsa-mir-3610, hsa-mir-3611, hsa-mir-3613, hsa-mir-3618, hsa-mir-362, hsa-mir-3620, hsa-mir-3648-2, hsa-mir-3650, hsa-mir-3651, hsa-mir-3652, hsa-mir-3654, hsa-mir-3655, hsa-mir-3657, hsa-mir-3658, hsa-mir-3661, hsa-mir-3662, hsa-mir-3664, hsa-mir-3665, hsa-mir-3666, hsa-mir-3670-1, hsa-mir-3670-2, hsa-mir-3671, hsa-mir-3677, hsa-mir-3678,
hsa-mir-3681, hsa-mir-3684, hsa-mir-3688-2, hsa-mir-3691, hsa-mir-3692, hsa-mir-3714, hsa-mir-374a, hsa-mir-376a-1, hsa-mir-376a-2, hsa-mir-376b, hsa-mir-376c, hsa-mir-378a, hsa-mir-378d-2, hsa-mir-378e, hsa-mir-378h, hsa-mir-378j, hsa-mir-3908, hsa-mir-3909, hsa-mir-3910-1, hsa-mir-3912, hsa-mir-3913-1, hsa-mir-3913-2, hsa-mir-3917, hsa-mir-3919, hsa-mir-3921,
hsa-mir-3922, hsa-mir-3926-1, hsa-mir-3928, hsa-mir-3937, hsa-mir-3938, hsa-mir-3939, hsa-mir-3940, hsa-mir-3941, hsa-mir-3942, hsa-mir-3944, hsa-mir-3960, hsa-mir-3973, hsa-mir-3978, hsa-mir-423, hsa-mir-425, hsa-mir-4255, hsa-mir-4258, hsa-mir-4263, hsa-mir-4270, hsa-mir-4285, hsa-mir-4292, hsa-mir-4295, hsa-mir-4296, hsa-mir-4306, hsa-mir-4314,
hsa-mir-4322, hsa-mir-4323, hsa-mir-4326, hsa-mir-4329, hsa-mir-4422, hsa-mir-4434, hsa-mir-4436b-1, hsa-mir-4438, hsa-mir-4440, hsa-mir-4441, hsa-mir-4442, hsa-mir-4444-1, hsa-mir-4447, hsa-mir-4448, hsa-mir-4449, hsa-mir-4452, hsa-mir-4453, hsa-mir-4458, hsa-mir-4466, hsa-mir-4467, hsa-mir-4469, hsa-mir-4470, hsa-mir-4473, hsa-mir-4474, hsa-mir-4479,
hsa-mir-4480, hsa-mir-4485, hsa-mir-4489, hsa-mir-4498, hsa-mir-4500, hsa-mir-4503, hsa-mir-4504, hsa-mir-4508, hsa-mir-4512, hsa-mir-4514, hsa-mir-4515, hsa-mir-4517, hsa-mir-4519, hsa-mir-452, hsa-mir-4520-1, hsa-mir-4522, hsa-mir-4523, hsa-mir-4526, hsa-mir-4528, hsa-mir-4530, hsa-mir-4534, hsa-mir-454, hsa-mir-4633, hsa-mir-4635, hsa-mir-4637,
hsa-mir-4638, hsa-mir-4640, hsa-mir-4641, hsa-mir-4642, hsa-mir-4644, hsa-mir-4646, hsa-mir-4647, hsa-mir-4651, hsa-mir-4653, hsa-mir-4654, hsa-mir-4655, hsa-mir-4657, hsa-mir-4658, hsa-mir-4659a, hsa-mir-4660, hsa-mir-4662a, hsa-mir-4665, hsa-mir-4666a, hsa-mir-4666b, hsa-mir-4667, hsa-mir-4668, hsa-mir-4669, hsa-mir-4671, hsa-mir-4673, hsa-mir-4674,
hsa-mir-4676, hsa-mir-4677, hsa-mir-4678, hsa-mir-4680, hsa-mir-4681, hsa-mir-4684, hsa-mir-4687, hsa-mir-4688, hsa-mir-4690, hsa-mir-4691, hsa-mir-4695, hsa-mir-4696, hsa-mir-4700, hsa-mir-4701, hsa-mir-4705, hsa-mir-4706, hsa-mir-4707, hsa-mir-4709, hsa-mir-4712, hsa-mir-4714, hsa-mir-4720, hsa-mir-4721, hsa-mir-4723, hsa-mir-4727, hsa-mir-4728,
hsa-mir-4730, hsa-mir-4731, hsa-mir-4733, hsa-mir-4735, hsa-mir-4738, hsa-mir-4741, hsa-mir-4742, hsa-mir-4744, hsa-mir-4745, hsa-mir-4747, hsa-mir-4748, hsa-mir-4749, hsa-mir-4750, hsa-mir-4751, hsa-mir-4753, hsa-mir-4754, hsa-mir-4755, hsa-mir-4757, hsa-mir-4762, hsa-mir-4766, hsa-mir-4767, hsa-mir-4771-2, hsa-mir-4774, hsa-mir-4775, hsa-mir-4777,
hsa-mir-4778, hsa-mir-4779, hsa-mir-4781, hsa-mir-4782, hsa-mir-4784, hsa-mir-4785, hsa-mir-4786, hsa-mir-4789, hsa-mir-4793, hsa-mir-4794, hsa-mir-4796, hsa-mir-4797, hsa-mir-4800, hsa-mir-4801, hsa-mir-4804, hsa-mir-484, hsa-mir-486-1, hsa-mir-487a, hsa-mir-489, hsa-mir-490, hsa-mir-4999, hsa-mir-499a, hsa-mir-5001, hsa-mir-5003, hsa-mir-5004,
hsa-mir-5006, hsa-mir-5009, hsa-mir-500a, hsa-mir-500b, hsa-mir-501, hsa-mir-5010, hsa-mir-504, hsa-mir-5047, hsa-mir-508, hsa-mir-5087, hsa-mir-5088, hsa-mir-5090, hsa-mir-5091, hsa-mir-5094, hsa-mir-513c, hsa-mir-5187, hsa-mir-5188, hsa-mir-5192, hsa-mir-519a-1, hsa-mir-519b, hsa-mir-520a, hsa-mir-521-1, hsa-mir-522, hsa-mir-526b, hsa-mir-527,
hsa-mir-532, hsa-mir-544b, hsa-mir-545, hsa-mir-548a-1, hsa-mir-548ac, hsa-mir-548al, hsa-mir-548am, hsa-mir-548aq, hsa-mir-548ar, hsa-mir-548at, hsa-mir-548au, hsa-mir-548aw, hsa-mir-548ax, hsa-mir-548b, hsa-mir-548bb, hsa-mir-548d-1, hsa-mir-548e, hsa-mir-548g, hsa-mir-548j, hsa-mir-548k, hsa-mir-548l, hsa-mir-548n, hsa-mir-548o-2, hsa-mir-548s, hsa-mir-548t,
hsa-mir-548u, hsa-mir-548v, hsa-mir-548x, hsa-mir-548y, hsa-mir-550a-1, hsa-mir-550a-2, hsa-mir-550a-3, hsa-mir-551b, hsa-mir-553, hsa-mir-555, hsa-mir-556, hsa-mir-5571, hsa-mir-5572, hsa-mir-558, hsa-mir-5581, hsa-mir-5582, hsa-mir-5584, hsa-mir-5585, hsa-mir-5587, hsa-mir-561, hsa-mir-562, hsa-mir-568, hsa-mir-5680, hsa-mir-5682, hsa-mir-5684,
hsa-mir-5687, hsa-mir-569, hsa-mir-5690, hsa-mir-5692c-2, hsa-mir-5696, hsa-mir-5697, hsa-mir-5699, hsa-mir-5700, hsa-mir-5703, hsa-mir-5706, hsa-mir-571, hsa-mir-576, hsa-mir-5787, hsa-mir-579, hsa-mir-580, hsa-mir-581, hsa-mir-583, hsa-mir-586, hsa-mir-589, hsa-mir-590, hsa-mir-591, hsa-mir-593, hsa-mir-597, hsa-mir-598, hsa-mir-601,
hsa-mir-603, hsa-mir-604, hsa-mir-607, hsa-mir-6070, hsa-mir-6075, hsa-mir-6079, hsa-mir-6081, hsa-mir-609, hsa-mir-611, hsa-mir-612, hsa-mir-6125, hsa-mir-613, hsa-mir-6132, hsa-mir-6133, hsa-mir-615, hsa-mir-616, hsa-mir-617, hsa-mir-618, hsa-mir-619, hsa-mir-620, hsa-mir-621, hsa-mir-623, hsa-mir-624, hsa-mir-625, hsa-mir-626,
hsa-mir-627, hsa-mir-628, hsa-mir-632, hsa-mir-636, hsa-mir-637, hsa-mir-638, hsa-mir-639, hsa-mir-640, hsa-mir-641, hsa-mir-643, hsa-mir-644a, hsa-mir-647, hsa-mir-648, hsa-mir-6501, hsa-mir-6504, hsa-mir-6505, hsa-mir-6506, hsa-mir-6508, hsa-mir-6509, hsa-mir-6510, hsa-mir-6511a-1, hsa-mir-6511b-1, hsa-mir-6512, hsa-mir-6514, hsa-mir-6515,
hsa-mir-6516, hsa-mir-652, hsa-mir-6529, hsa-mir-653, hsa-mir-654, hsa-mir-658, hsa-mir-659, hsa-mir-661, hsa-mir-664a, hsa-mir-664b, hsa-mir-6717, hsa-mir-6719, hsa-mir-6721, hsa-mir-6726, hsa-mir-6727, hsa-mir-6728, hsa-mir-6729, hsa-mir-6733, hsa-mir-6734, hsa-mir-6735, hsa-mir-6736, hsa-mir-6738, hsa-mir-6739, hsa-mir-6740, hsa-mir-6741,
hsa-mir-6742, hsa-mir-6747, hsa-mir-6749, hsa-mir-6750, hsa-mir-6751, hsa-mir-6752, hsa-mir-6755, hsa-mir-6758, hsa-mir-6759, hsa-mir-6760, hsa-mir-6762, hsa-mir-6764, hsa-mir-6766, hsa-mir-6767, hsa-mir-6768, hsa-mir-6769a, hsa-mir-6769b, hsa-mir-6770-1, hsa-mir-6770-3, hsa-mir-6776, hsa-mir-6778, hsa-mir-6779, hsa-mir-6780a, hsa-mir-6780b, hsa-mir-6782,
hsa-mir-6783, hsa-mir-6784, hsa-mir-6785, hsa-mir-6786, hsa-mir-6788, hsa-mir-6789, hsa-mir-6790, hsa-mir-6791, hsa-mir-6793, hsa-mir-6795, hsa-mir-6796, hsa-mir-6797, hsa-mir-6798, hsa-mir-6799, hsa-mir-6800, hsa-mir-6801, hsa-mir-6802, hsa-mir-6803, hsa-mir-6804, hsa-mir-6805, hsa-mir-6806, hsa-mir-6807, hsa-mir-6808, hsa-mir-6809, hsa-mir-6810,
hsa-mir-6812, hsa-mir-6813, hsa-mir-6816, hsa-mir-6817, hsa-mir-6818, hsa-mir-6821, hsa-mir-6822, hsa-mir-6823, hsa-mir-6824, hsa-mir-6825, hsa-mir-6826, hsa-mir-6827, hsa-mir-6831, hsa-mir-6832, hsa-mir-6833, hsa-mir-6834, hsa-mir-6835, hsa-mir-6836, hsa-mir-6837, hsa-mir-6838, hsa-mir-6839, hsa-mir-6840, hsa-mir-6842, hsa-mir-6844, hsa-mir-6847,
hsa-mir-6849, hsa-mir-6850, hsa-mir-6852, hsa-mir-6853, hsa-mir-6854, hsa-mir-6855, hsa-mir-6856, hsa-mir-6857, hsa-mir-6859-1, hsa-mir-6859-3, hsa-mir-6861, hsa-mir-6862-1, hsa-mir-6862-2, hsa-mir-6866, hsa-mir-6867, hsa-mir-6868, hsa-mir-6869, hsa-mir-6871, hsa-mir-6873, hsa-mir-6874, hsa-mir-6875, hsa-mir-6877, hsa-mir-6878, hsa-mir-6879, hsa-mir-6880,
hsa-mir-6882, hsa-mir-6884, hsa-mir-6885, hsa-mir-6886, hsa-mir-6888, hsa-mir-6889, hsa-mir-6890, hsa-mir-6892, hsa-mir-6893, hsa-mir-6894, hsa-mir-6895, hsa-mir-7-1, hsa-mir-7-3, hsa-mir-7106, hsa-mir-7108, hsa-mir-7109, hsa-mir-7111, hsa-mir-7112, hsa-mir-7113, hsa-mir-7150, hsa-mir-7154, hsa-mir-7156, hsa-mir-7161, hsa-mir-718, hsa-mir-744,
hsa-mir-760, hsa-mir-761, hsa-mir-762, hsa-mir-765, hsa-mir-767, hsa-mir-7703, hsa-mir-7705, hsa-mir-7706, hsa-mir-7845, hsa-mir-7851, hsa-mir-7854, hsa-mir-7856, hsa-mir-7973-2, hsa-mir-7974, hsa-mir-7976, hsa-mir-8055, hsa-mir-8058, hsa-mir-8063, hsa-mir-8064, hsa-mir-8072, hsa-mir-8073, hsa-mir-8075, hsa-mir-8077, hsa-mir-8078, hsa-mir-8082,
hsa-mir-8083, hsa-mir-8089, hsa-mir-8485, hsa-mir-873, hsa-mir-876, hsa-mir-877, hsa-mir-887, hsa-mir-9-1, hsa-mir-9-2, hsa-mir-922, hsa-mir-92a-1, hsa-mir-93, hsa-mir-933, hsa-mir-934, hsa-mir-935, hsa-mir-937, hsa-mir-938, hsa-mir-939, hsa-mir-940, hsa-mir-941-1, hsa-mir-941-2, hsa-mir-941-3, hsa-mir-941-4, hsa-mir-941-5, hsa-mir-942,
hsa-mir-943, hsa-mir-944, hsa-mir-9898, hsa-mir-9899, hsa-mir-9902-2, hsa-mir-99a, hsa-mir-99b
